Organism: Saccharomyces cerevisiae S288C
Source: Saccharomyces Genome Database phenotype annotations

Genes whose perturbation gives this phenotype (26):
- TFC3 (transcription factor TFIIIC subunit TFC3): null, homozygous diploid, systematic mutation set PMID:24360837
- KIN3 (serine/threonine protein kinase KIN3): null, homozygous diploid, systematic mutation set PMID:24360837
- CHS3 (chitin synthase CHS3): null, homozygous diploid, systematic mutation set PMID:24360837
- CHS7 (Chs7p): null, homozygous diploid, systematic mutation set PMID:24360837
- SKT5 (Skt5p): null, homozygous diploid, systematic mutation set PMID:24360837
- AIM44 (Aim44p): null, homozygous diploid, systematic mutation set PMID:24360837
- EDE1 (Ede1p): null, homozygous diploid, systematic mutation set PMID:24360837
- DFG5 (putative mannan endo-1,6-alpha-mannosidase): null, homozygous diploid, systematic mutation set PMID:24360837
- PUN1 (Pun1p): null, homozygous diploid, systematic mutation set PMID:24360837
- API2 (Api2p): null, homozygous diploid, systematic mutation set PMID:24360837
- PMR1 (Ca(2+)/Mn(2+)-transporting P-type ATPase PMR1): null, homozygous diploid, systematic mutation set PMID:24360837
- PFA4 (palmitoyltransferase PFA4): null, homozygous diploid, systematic mutation set PMID:24360837
- VAN1 (Van1p): null, homozygous diploid, systematic mutation set PMID:24360837
- APL3 (Apl3p): null, homozygous diploid, systematic mutation set PMID:24360837
- FLC2 (flavin adenine dinucleotide transporter FLC2): null, homozygous diploid, systematic mutation set PMID:24360837
- PEF1 (Pef1p): null, homozygous diploid, systematic mutation set PMID:24360837
- SPA2 (Spa2p): null, homozygous diploid, systematic mutation set PMID:24360837
- ALG6 (dolichyl-P-Glc:Man(9)GlcNAc(2)-PP-dolichol alpha-1,3-glucosyltransferase): null, homozygous diploid, systematic mutation set PMID:24360837
- CHS6 (Chs6p): null, homozygous diploid, systematic mutation set PMID:24360837
- ALG8 (dolichyl-P-Glc:Glc1Man(9)GlcNAc(2)-PP-dolichol alpha-1,3-glucosyltransferase): null, homozygous diploid, systematic mutation set PMID:24360837
- YBL062W: null, homozygous diploid, systematic mutation set PMID:24360837
- YLR415C (uncharacterized protein): null, homozygous diploid, systematic mutation set PMID:24360837
- BNI4 (Bni4p): null, homozygous diploid, systematic mutation set PMID:24360837
- KRE1 (Kre1p): null, homozygous diploid, systematic mutation set PMID:24360837
- APS2 (Aps2p): null, homozygous diploid, systematic mutation set PMID:24360837
- APL1 (Apl1p): null, homozygous diploid, systematic mutation set PMID:24360837

Phenotype: toxin resistance: decreased (alamethicin F50)
Parent terms: is a toxin resistance: decreased
